Set: MP:0003840 abnormal coronal suture morphology
Species: Mus musculus
Database: Enrichr library MGI Mammalian Phenotype 2017
Set type: genes associated with a phenotype

Genes (11):
- Ednra (endothelin receptor type A)
- Fgf9 (fibroblast growth factor 9)
- Fgfr2 (fibroblast growth factor receptor 2)
- Fgfr3 (fibroblast growth factor receptor 3)
- Ift88 (intraflagellar transport 88)
- Itgb1bp1 (integrin beta 1 binding protein 1)
- Kat6b (K(lysine) acetyltransferase 6B)
- Lmna (lamin A)
- Lmnb1 (lamin B1)
- Mmp2 (matrix metallopeptidase 2)
- Vegfa (vascular endothelial growth factor A)
